Organism: Homo sapiens
Source: Enrichr library PFOCR Pathways 2023
Set type: genes read from a pathway figure of a published paper
Resource: https://pfocr.wikipathways.org/

Genes (13):
- IRF3 (interferon regulatory factor 3)
- IFIT1BL1
- STAT1 (signal transducer and activator of transcription 1)
- TRAF6 (TNF receptor associated factor 6)
- IFIT1BL2
- IRF9 (interferon regulatory factor 9)
- DUOX2 (dual oxidase 2)
- STAT2 (signal transducer and activator of transcription 2)
- IFIT1 (interferon induced protein with tetratricopeptide repeats 1)
- DUOXA2 (dual oxidase maturation factor 2)
- TBK1 (TANK binding kinase 1)
- MAVS (mitochondrial antiviral signaling protein)
- TRAF3 (TNF receptor associated factor 3)

Set: PMC3641604 F9
Study: PMC3641604
